Compounds and their targets, DrugCentral
Organism: Neosartorya fumigata (strain ATCC MYA-4609 / Af293 / CBS 101355 / FGSC A1100)

caspofungin: 1,3-beta-glucan synthase catalytic subunit FksP (Q4WLT4; inhibitor; mechanism of action; enzyme)
clotrimazole: 14-alpha sterol demethylase Cyp51A (Q4WNT5; pKd 5.32; enzyme)
fluconazole: 14-alpha sterol demethylase Cyp51A (Q4WNT5; pKd 4.92; enzyme)
itraconazole: 14-alpha sterol demethylase Cyp51A (Q4WNT5; pKd 6; enzyme)
posaconazole: 14-alpha sterol demethylase Cyp51A (Q4WNT5; pKd 5.57; enzyme)
voriconazole: 14-alpha sterol demethylase Cyp51A (Q4WNT5; pKd 5.44; enzyme)
